factor X deficiency
Caenorhabditis elegans, Alliance of Genome Resources disease annotations

A blood coagulation disease that is characterized by the partial or complete absence of factor X activity in the blood.

Identifier: DOID:2222
Synonyms: congenital factor X deficiency; congenital Stuart factor deficiency; F10 deficiency; F10-related disorder; factor X deficiencies; Stuart-Prower deficiency
Parent terms: is a autosomal recessive disease; is a hemorrhagic disease; is a Inherited Blood Coagulation Disease; is a Coagulation Protein Disorders
Evidence codes: IEA electronic annotation

Associated genes (1):
- try-3 (Peptidase S1 domain-containing protein): implicated via orthology, IEA based on F10 (Hsa)
